Phenotype: Abnormality of the hypothenar eminence
Species: Homo sapiens
Database: Human Phenotype Ontology gene annotations
Description: An abnormality of the hypothenar eminence, i.e., of the muscles on the ulnar side of the palm of the hand (i.e., on the side of the little finger).
Identifier: HP:0010486
Parent terms: is a Abnormality of the musculature of the hand
Child terms with annotated genes: Small hypothenar eminence (6)

Genes with this phenotype in their diseases (3):
- GMPPA (GDP-mannose pyrophosphorylase A): Triple A syndrome (ORPHA:869, occasional)
- TRAPPC11 (trafficking protein particle complex subunit 11): Triple A syndrome (ORPHA:869, occasional)
- AAAS (aladin WD repeat nucleoporin): Triple A syndrome (ORPHA:869, occasional)

Further genes annotated to more specific terms (6):
- FGD4 (FYVE, RhoGEF and PH domain containing 4)
- NDC1 (NDC1 transmembrane nucleoporin)
- RPL11 (ribosomal protein L11)
- EIF4A3 (eukaryotic translation initiation factor 4A3)
- DHRS3 (dehydrogenase/reductase 3)
- TBX5 (T-box transcription factor 5)
